Kinase: ATM (ATM serine/threonine kinase)
Species: Homo sapiens
Database: KEA3, Cheng.PPI library
Content: binding partners compiled by Cheng and colleagues

Interacting proteins (100):
- AATF (apoptosis antagonizing transcription factor)
- ABL1 (ABL proto-oncogene 1, non-receptor tyrosine kinase)
- AP1B1 (adaptor related protein complex 1 subunit beta 1)
- AP2A2 (adaptor related protein complex 2 subunit alpha 2)
- AP2B1 (adaptor related protein complex 2 subunit beta 1)
- AP3B2 (adaptor related protein complex 3 subunit beta 2)
- ATF2 (activating transcription factor 2)
- ATMIN (ATM interactor)
- ATR (ATR checkpoint kinase)
- ATRIP (ATR interacting protein)
- BLM (BLM RecQ like helicase)
- BMI1 (BMI1 proto-oncogene, polycomb ring finger)
- BRCA1 (BRCA1 DNA repair associated)
- BRCA2 (BRCA2 DNA repair associated)
- CDC6 (cell division cycle 6)
- CHD4 (chromodomain helicase DNA binding protein 4)
- CHEK1 (checkpoint kinase 1)
- CHEK2 (checkpoint kinase 2)
- CREB1 (cAMP responsive element binding protein 1)
- CXXC5 (CXXC finger protein 5)
- DCLRE1A (DNA cross-link repair 1A)
- DCLRE1C (DNA cross-link repair 1C)
- DDX1 (DEAD-box helicase 1)
- DYRK2 (dual specificity tyrosine phosphorylation regulated kinase 2)
- E2F1 (E2F transcription factor 1)
- E4F1 (E4F transcription factor 1)
- EEF1E1 (eukaryotic translation elongation factor 1 epsilon 1)
- EIF3E (eukaryotic translation initiation factor 3 subunit E)
- EIF4EBP1 (eukaryotic translation initiation factor 4E binding protein 1)
- ELAVL1 (ELAV like RNA binding protein 1)
- EXO1 (exonuclease 1)
- FANCD2 (FA complementation group D2)
- FANCI (FA complementation group I)
- GCDH (glutaryl-CoA dehydrogenase)
- H2AX (H2A.X variant histone)
- HDAC1 (histone deacetylase 1)
- HNRNPUL1 (heterogeneous nuclear ribonucleoprotein U like 1)
- HUWE1 (HECT, UBA and WWE domain containing E3 ubiquitin protein ligase 1)
- IKBKG (inhibitor of nuclear factor kappa B kinase regulatory subunit gamma)
- KAT5 (lysine acetyltransferase 5)
- KAT8 (lysine acetyltransferase 8)
- KRT17 (keratin 17)
- LIG4 (DNA ligase 4)
- MAP3K7 (mitogen-activated protein kinase kinase kinase 7)
- MCM2 (minichromosome maintenance complex component 2)
- MDC1 (mediator of DNA damage checkpoint 1)
- MDM2 (MDM2 proto-oncogene)
- MDM4 (MDM4 regulator of p53)
- MED1 (mediator complex subunit 1)
- MLH1 (mutL homolog 1)
- MRE11 (MRE11 double strand break repair nuclease)
- MSH2 (mutS homolog 2)
- MSH6 (mutS homolog 6)
- NABP2 (nucleic acid binding protein 2)
- NBN (nibrin)
- PARP1 (poly(ADP-ribose) polymerase 1)
- PEX5 (peroxisomal biogenesis factor 5)
- PPP1CA (protein phosphatase 1 catalytic subunit alpha)
- PPP1CC (protein phosphatase 1 catalytic subunit gamma)
- PRKDC (protein kinase, DNA-activated, catalytic subunit)
- PTS (6-pyruvoyltetrahydropterin synthase)
- RAD17 (RAD17 checkpoint clamp loader component)
- RAD50 (RAD50 double strand break repair protein)
- RAD51 (RAD51 recombinase)
- RAD9A (RAD9 checkpoint clamp component A)
- RBBP8 (RB binding protein 8, endonuclease)
- RFC1 (replication factor C subunit 1)
- RHEB (Ras homolog, mTORC1 binding)
- RNF20 (ring finger protein 20)
- RNF40 (ring finger protein 40)
- RNF8 (ring finger protein 8)
- RPA2 (replication protein A2)
- RRM1 (ribonucleotide reductase catalytic subunit M1)
- RRM2B (ribonucleotide reductase regulatory TP53 inducible subunit M2B)
- S100A9 (S100 calcium binding protein A9)
- SIRT7 (sirtuin 7)
- SKP2 (S-phase kinase associated protein 2)
- SMARCB1 (SWI/SNF related BAF chromatin remodeling complex subunit B1)
- SMC1A (structural maintenance of chromosomes 1A)
- SMC3 (structural maintenance of chromosomes 3)
- SREBF1 (sterol regulatory element binding transcription factor 1)
- TAOK3 (TAO kinase 3)
- TCF4 (transcription factor 4)
- TCL1A (TCL1 family AKT coactivator A)
- TDP1 (tyrosyl-DNA phosphodiesterase 1)
- TELO2 (telomere maintenance 2)
- TERF1 (telomeric repeat binding factor 1)
- TERF2 (telomeric repeat binding factor 2)
- TIPARP (TCDD inducible poly(ADP-ribose) polymerase)
- TOPBP1 (DNA topoisomerase II binding protein 1)
- TP53 (tumor protein p53)
- TRAF6 (TNF receptor associated factor 6)
- TREX1 (three prime repair exonuclease 1)
- TTI1 (TELO2 interacting protein 1)
- USP34 (ubiquitin specific peptidase 34)
- VHL (von Hippel-Lindau tumor suppressor)
- WRN (WRN RecQ like helicase)
- XPA (XPA, DNA damage recognition and repair factor)
- XPC (XPC complex subunit, DNA damage recognition and repair factor)
- XRCC5 (X-ray repair cross complementing 5)
